Tonic status epilepticus
Homo sapiens, Human Phenotype Ontology gene annotations

Tonic status epilepticus is a type of status epilepticus characterized by focal or bilateral limb stiffening or elevation, which may be electrographically generalized or focal.

Identifier: HP:0032670
Parent terms: is a Status epilepticus with prominent motor symptoms

Genes with this phenotype in their diseases (1):
- KCNC2 (potassium voltage-gated channel subfamily C member 2): developmental and epileptic encephalopathy 103 (OMIM:619913, 1/1)
